GO term: rRNA (uridine-2'-O-ribose)-methyltransferase activity
Species: Schizosaccharomyces pombe
Database: Gene Ontology annotations
Description: Catalysis of the reaction: a uridine in rRNA + S-adenosyl-L-methionine = a 2'-O-methyluridine in rRNA + S-adenosyl-L-homocysteine + H+.
Identifier: GO:0008650
Synonyms: rRNA (uridine-2'-O-)-methyltransferase activity
Parent terms: is a rRNA (uridine) methyltransferase activity; is a RNA 2'-O-methyltransferase activity
Aspect: molecular function
Evidence codes: IBA biological aspect of ancestor; IEA electronic annotation; ISS sequence or structural similarity

Genes annotated directly (3):
- spb1 (rRNA methyltransferase Spb1): enables, IBA; IEA
- mrm202 (2' O-ribose methyltransferase Mrm2-like protein): enables, ISS (part of mitochondrial RNA metabolic process); IBA; IEA
- mrm2 (2' O-ribose methyltransferase Mrm2): enables, IBA; IEA
